Bone Regeneration
Homo sapiens, miEAA, TAM Function precursor

microRNAs (30):
hsa-mir-210, hsa-mir-222, hsa-mir-143, hsa-mir-337, hsa-let-7b, hsa-mir-196a-2, hsa-mir-18b, hsa-mir-155, hsa-mir-92a-1, hsa-mir-24-2, hsa-mir-22, hsa-mir-17, hsa-mir-20b, hsa-mir-19a, hsa-mir-92a-2, hsa-let-7d, hsa-mir-196a-1, hsa-mir-24-1, hsa-mir-23b, hsa-mir-93, hsa-mir-221, hsa-mir-424, hsa-mir-377, hsa-mir-153-2, hsa-mir-34c,
hsa-mir-130b, hsa-mir-153-1, hsa-mir-1-1, hsa-mir-148b, hsa-mir-1-2
